Organism: Mus musculus
Source: Enrichr library Allen Brain Atlas 10x scRNA 2021
Set type: marker genes of a cell type
Resource: https://portal.brain-map.org/

Up-regulated or higher (25):
- Sptb (spectrin beta, erythrocytic)
- Fkbp3 (FK506 binding protein 3)
- Ugdh (UDP-glucose dehydrogenase)
- Csdc2 (cold shock domain containing C2, RNA binding)
- Eef1e1 (eukaryotic translation elongation factor 1 epsilon 1)
- Gsdme (gasdermin E)
- Adcyap1r1 (adenylate cyclase activating polypeptide 1 receptor 1)
- Acsl6 (acyl-CoA synthetase long-chain family member 6)
- Ppp1cc (protein phosphatase 1 catalytic subunit gamma)
- Tmem126a (transmembrane protein 126A)
- Gm1604a (predicted gene 1604A)
- Dusp26 (dual specificity phosphatase 26)
- Mrpl12 (mitochondrial ribosomal protein L12)
- Bcl9 (B cell CLL/lymphoma 9)
- Ifitm10 (interferon induced transmembrane protein 10)
- Nrip1 (nuclear receptor interacting protein 1)
- Gpr83 (G protein-coupled receptor 83)
- Man2a2 (mannosidase 2, alpha 2)
- Sema3a (sema domain, immunoglobulin domain (Ig), short basic domain, secreted, (semaphorin) 3A)
- Lgals1 (lectin, galactose binding, soluble 1)
- Dnajc27 (DnaJ heat shock protein family (Hsp40) member C27)
- Pygo1 (pygopus 1)
- St8sia1 (ST8 alpha-N-acetyl-neuraminide alpha-2,8-sialyltransferase 1)
- Rps6ka2 (ribosomal protein S6 kinase A2)
- Itsn1 (intersectin 1 (SH3 domain protein 1A))

Down-regulated or lower (10):
Sphkap, Dab1, Hdac9, Arpp21, Pcsk2, Cdk14, Ncam2, Msra, Csmd3, Nell2

Gene set: Mouse 86 Sst
